c11orf73-related autosomal recessive hypomyelinating leukodystrophy
Homo sapiens, GenCC gene-disease validity submissions

Identifier: MONDO:0044642

Genes (1):
- HIKESHI (heat shock protein nuclear import factor hikeshi): moderate (autosomal recessive, Illumina) PMID:22541429 PMID:25760597; supportive (autosomal recessive, Orphanet) PMID:26545878 PMID:28000699
